Organism: Escherichia coli K-12
Source: Gene Ontology annotations
Aspect: biological process
Evidence codes: IBA biological aspect of ancestor; IMP mutant phenotype

Genes annotated directly (7):
- galE (UDP-glucose 4-epimerase): acts upstream of or within, IMP PMID:13914787
- galK (galactokinase): acts upstream of or within, IMP PMID:13390972; IMP PMID:16590575
- galM (galactose-1-epimerase): acts upstream of or within, IMP PMID:7966338 | involved in, IBA
- galT (galactose-1-phosphate uridylyltransferase): acts upstream of or within, IMP PMID:16590575 | involved in, IBA
- galU (UTP--glucose-1-phosphate uridylyltransferase): acts upstream of or within, IMP PMID:13895791; IMP PMID:13979281
- yihR (putative sulfoquinovose mutarotase YihR): involved in, IBA
- yphB (putative aldose 1-epimerase YphB): involved in, IBA

GO term: beta-D-galactose catabolic process via UDP-galactose, Leloir pathway
The chemical reactions and pathways resulting in the breakdown of beta-D-galactose, via the intermediate UDP-galactose.
Identifier: GO:0033499
Synonyms: galactose breakdown via UDP-galactose; galactose catabolism via UDP-galactose; galactose degradation via UDP-galactose; Leloir Pathway
Parent terms: is a galactose catabolic process; is a organophosphate metabolic process; is a carbohydrate derivative metabolic process
